Organism: Homo sapiens
Source: Rat Genome Database disease ontology annotations
Evidence codes: IAGP association of genotype and phenotype

Genes annotated directly (1):
- SPOP (speckle type BTB/POZ protein): IAGP from ClinVar PMID:25741868

Disease: spondylolisthesis
A bone structure disease that has material basis in displacement located in set of vertebrae.
Identifier: DOID:6682
Synonyms: Spondylistheses; Spondylisthesis; Spondylolistheses
Parent terms: is a bone structure disease; is a spondylolysis
